# LIMK2 (LIM domain kinase 2)

Organism: Homo sapiens
Source: KEA3, HIPPIE library
Content: binding partners from HIPPIE

Interacting proteins (43):
- ATP1A1 (ATPase Na+/K+ transporting subunit alpha 1)
- ATP5F1E (ATP synthase F1 subunit epsilon)
- ATP5MK (ATP synthase membrane subunit k)
- BAG2 (BAG cochaperone 2)
- CALU (calumenin)
- CDC37 (cell division cycle 37, HSP90 cochaperone)
- CDC42BPA (CDC42 binding protein kinase alpha)
- CDK4 (cyclin dependent kinase 4)
- CFL1 (cofilin 1)
- CFL2 (cofilin 2)
- CMC2 (C-X9-C motif containing 2)
- DNAJA1 (DnaJ heat shock protein family (Hsp40) member A1)
- DNAJA2 (DnaJ heat shock protein family (Hsp40) member A2)
- EEF2 (eukaryotic translation elongation factor 2)
- EMD (emerin)
- FBXO7 (F-box protein 7)
- FKBP5 (FKBP prolyl isomerase 5)
- GSN (gelsolin)
- H1-1 (H1.1 linker histone, cluster member)
- HIPK3 (homeodomain interacting protein kinase 3)
- HNRNPLL (heterogeneous nuclear ribonucleoprotein L like)
- HSP90AA1 (heat shock protein 90 alpha family class A member 1)
- HSP90AB1 (heat shock protein 90 alpha family class B member 1)
- HSP90B1 (heat shock protein 90 beta family member 1)
- HSPB1 (heat shock protein family B (small) member 1)
- LIMK1 (LIM domain kinase 1)
- LIMK2 (LIM domain kinase 2)
- LMNA (lamin A/C)
- MBP (myelin basic protein)
- NOTCH1 (notch receptor 1)
- PARD3 (par-3 family cell polarity regulator)
- RCN1 (reticulocalbin 1)
- RCN2 (reticulocalbin 2)
- ROCK1 (Rho associated coiled-coil containing protein kinase 1)
- RUVBL2 (RuvB like AAA ATPase 2)
- SLC18A1 (solute carrier family 18 member A1)
- SLC25A1 (solute carrier family 25 member 1)
- SLC25A22 (solute carrier family 25 member 22)
- TRIM35 (tripartite motif containing 35)
- TTC1 (tetratricopeptide repeat domain 1)
- TUBA4A (tubulin alpha 4a)
- UBB (ubiquitin B)
- UNC119 (unc-119 lipid binding chaperone)
